Organism: Sus scrofa
Source: Gene Ontology annotations
Aspect: cellular component
Evidence codes: IBA biological aspect of ancestor; IEA electronic annotation

Genes annotated directly (2):
- RAB11A (RAB11A, member RAS oncogene family): colocalizes with, IEA
- ZW10: is active in, IBA | located in, IEA

Genes annotated directly: located in, IEA (8):
- KIF18A (kinesin family member 18A)
- CENPE (centromere protein E)
- CHMP4A (charged multivesicular body protein 4A)
- CHMP6 (charged multivesicular body protein 6)
- CHMP5 (charged multivesicular body protein 5)
- CHMP2A (charged multivesicular body protein 2A)
- CHMP2B (charged multivesicular body protein 2B)
- CHMP1A (charged multivesicular body protein 1A)

GO term: kinetochore microtubule
Any of the spindle microtubules that attach to the kinetochores of chromosomes by their plus ends, and maneuver the chromosomes during mitotic or meiotic chromosome segregation.
Identifier: GO:0005828
Synonyms: pole-to-kinetochore microtubule
Parent terms: is a spindle microtubule
